Organism: Homo sapiens
Source: Rat Genome Database disease ontology annotations
Evidence codes: IAGP association of genotype and phenotype

Genes annotated directly (1):
- KRT5 (keratin 5): IAGP from ClinVar; IAGP from OMIM; IAGP from ClinVar PMID:11973334; 1 more

Disease: Generalized Epidermolysis Bullosa Simplex 2D
This disease is characterized by widespread intraepidermal skin blistering and erosions from birth.
Identifier: DOID:9000621
Synonyms: autosomal recessive generalized intermediate or severe epidermolysis bullosa simplex 2D; EBS2D
Parent terms: is a epidermolysis bullosa simplex
